# ICD10:L93

Organism: Homo sapiens
Source: DISEASES (Jensen lab), knowledge channel; confidence from 1 to 5

Genes annotated directly (5):
- SAA1 (serum amyloid A1): confidence 3, AmyCo
- SAA2 (serum amyloid A2): confidence 3, AmyCo
- TLR7 (toll like receptor 7): confidence 4, UniProtKB-KW
- XRCC5 (X-ray repair cross complementing 5): confidence 4, UniProtKB-KW
- XRCC6 (X-ray repair cross complementing 6): confidence 4, UniProtKB-KW

Genes annotated directly: confidence 5, MedlinePlus (9):
BANK1, CRP, DNASE1, DNASE1L3, NCF2, PDCD1, PTPN22, RIPK1, TNFAIP3

Genes annotated directly: confidence 5, MedlinePlus | confidence 4, UniProtKB-KW (13):
- FCGR2B (Fc gamma receptor IIb)
- CTLA4 (cytotoxic T-lymphocyte associated protein 4)
- TNFSF4 (TNF superfamily member 4)
- TREX1 (three prime repair exonuclease 1)
- RASGRP1 (RAS guanyl releasing protein 1)
- ITGAM (integrin subunit alpha M)
- LTK (leukocyte receptor tyrosine kinase)
- C4B (complement C4B (Chido/Rodgers blood group))
- IRF5 (interferon regulatory factor 5)
- C4A (complement C4A (Chido/Rodgers blood group))
- CR2 (complement C3d receptor 2)
- STAT4 (signal transducer and activator of transcription 4)
- TLR5 (toll like receptor 5)
